# NCDN

Organism: Homo sapiens
Source: miEAA, NPInter mature

microRNAs (39):
hsa-miR-149-3p, hsa-miR-2110, hsa-miR-498-5p, hsa-miR-200c-3p, hsa-miR-34b-3p, hsa-miR-650, hsa-miR-593-3p, hsa-miR-431-3p, hsa-miR-1913, hsa-miR-326, hsa-miR-4271, hsa-miR-629-3p, hsa-miR-449b-3p, hsa-miR-613, hsa-miR-3190-5p, hsa-miR-34c-3p, hsa-miR-331-3p, hsa-miR-574-3p, hsa-miR-196b-3p, hsa-miR-196a-3p, hsa-miR-449c-3p, hsa-miR-1827, hsa-miR-122-3p, hsa-miR-449a, hsa-miR-2114-3p,
hsa-miR-3065-3p, hsa-miR-504-5p, hsa-miR-147a, hsa-miR-324-3p, hsa-miR-608, hsa-miR-3173-3p, hsa-miR-34a-3p, hsa-miR-1909-3p, hsa-miR-4292, hsa-miR-4269, hsa-miR-346, hsa-miR-330-3p, hsa-miR-383-5p, hsa-miR-548m
